2'-deoxyribonucleotide biosynthetic process
Canis lupus familiaris, Gene Ontology annotations

The chemical reactions and pathways resulting in the formation of a 2'-deoxyribonucleotide, a compound consisting of 2'-deoxyribonucleoside (a base linked to a 2'-deoxyribose sugar) esterified with a phosphate group at either the 3' or 5'-hydroxyl group of the sugar.

Identifier: GO:0009265
Synonyms: 2'-deoxyribonucleotide anabolism; 2'-deoxyribonucleotide biosynthesis; 2'-deoxyribonucleotide formation; 2'-deoxyribonucleotide synthesis
Parent terms: is a nucleotide biosynthetic process; is a 2'-deoxyribonucleotide metabolic process; is a deoxyribose phosphate biosynthetic process
Child terms with annotated genes: purine deoxyribonucleotide biosynthetic process (4); deoxyribonucleoside triphosphate biosynthetic process (4); pyrimidine deoxyribonucleotide biosynthetic process (8)
Aspect: biological process
Evidence codes: IEA electronic annotation

Genes annotated directly (3):
- RRM1 (ribonucleotide reductase catalytic subunit M1): involved in, IEA
- RRM2 (ribonucleotide reductase regulatory subunit M2): involved in, IEA
- RRM2B (ribonucleotide reductase regulatory TP53 inducible subunit M2B): involved in, IEA

Further genes annotated to more specific terms (11):
- CMPK2 (cytidine/uridine monophosphate kinase 2)
- DGUOK (deoxyguanosine kinase)
- TK2 (thymidine kinase 2)
- SHMT1 (serine hydroxymethyltransferase 1)
- GUK1 (guanylate kinase 1)
- CDADC1 (cytidine and dCMP deaminase domain containing 1)
- TYMS (thymidylate synthetase)
- DUT (deoxyuridine triphosphatase)
- TK1 (thymidine kinase 1)
- DTYMK (deoxythymidylate kinase)
- DCK (deoxycytidine kinase)
